Organism: Rattus norvegicus
Source: Gene Ontology annotations
Aspect: biological process
Evidence codes: IBA biological aspect of ancestor; IEA electronic annotation; ISO sequence orthology

Genes annotated directly (1):
- Numa1 (nuclear mitotic apparatus protein 1): involved in, IBA; IEA; ISO

GO term: positive regulation of protein localization to spindle pole body
Any process that activates or increases the frequency, rate or extent of protein localization to spindle pole body.
Identifier: GO:1902365
Synonyms: positive regulation of protein localisation to spindle pole body; up regulation of protein localisation to spindle pole body; up regulation of protein localization to spindle pole body; up-regulation of protein localisation to spindle pole body; up-regulation of protein localization to spindle pole body; upregulation of protein localisation to spindle pole body
Parent terms: is a regulation of protein localization to spindle pole body; is a positive regulation of protein localization
Regulates: positively regulates protein localization to spindle pole body
